negative regulation of developmental pigmentation
Bos taurus, Gene Ontology annotations

Any process that decreases the frequency, rate or extent of the developmental process that results in the deposition of coloring matter in an organism.

Identifier: GO:0048086
Synonyms: down regulation of developmental pigmentation; down-regulation of developmental pigmentation; downregulation of developmental pigmentation
Parent terms: is a regulation of developmental pigmentation; is a negative regulation of biological process
Regulates: negatively regulates developmental pigmentation
Aspect: biological process
Evidence codes: IEA electronic annotation

Genes annotated directly (1):
- TPCN2 (two pore segment channel 2): involved in, IEA
